MMP15 (Homo sapiens): relations recorded in curated interaction databases

MMP15 interacts with AQP3 (BioGRID) [PMID 33961781]; CCL3 (BioGRID) [PMID 33961781]; CIT (BioGRID) [PMID 31586073]; DKKL1 (BioGRID) [PMID 33961781]; EMC1 (BioGRID) [PMID 27342126]; EMC2 (BioGRID) [PMID 27342126]; EMC4 (BioGRID) [PMID 27342126]; GORASP2 (BioGRID) [PMID 33961781]; GPR45 (BioGRID) [PMID 33961781]; IL5RA (BioGRID) [PMID 33961781]; ISG15 (BioGRID) [PMID 34599178]; LRP1 (HPRD) [PMID 14645246]; LYZL1 (BioGRID) [PMID 33961781]; MAX (BIND) [PMID 12808131]; MFAP4 (BioGRID) [PMID 33961781]; MOG (BioGRID) [PMID 33961781]; MYC (BIND) [PMID 12808131]; NCR3 (BioGRID) [PMID 33961781]; PCDHB3 (BioGRID) [PMID 33961781]; PI15 (BioGRID) [PMID 33961781]; PRG2 (BioGRID) [PMID 33961781]; PRKN (BioGRID) [PMID 35256949]; PROC (IntAct) [PMID 15248212]; RTN3 (BioGRID) [PMID 33961781]; SFTPC (BioGRID) [PMID 33961781].
MMP15 interacts with SIRPD (BioGRID) [PMID 33961781]; TAF1 (BIND) [PMID 12808131]; TMED7 (BioGRID) [PMID 33961781]; TMEM59 (BioGRID) [PMID 33961781]; TMEM67 (IntAct/BioGRID) [PMID 26638075]; TRPV3 (BioGRID) [PMID 33961781]; UPK2 (BioGRID) [PMID 33961781].